Arachidic Acid
Homo sapiens, Probes & Drugs

Targets (5):
- ACHE (acetylcholinesterase (Yt blood group)): biochemical pActivity 4.89
- PTPN1 (protein tyrosine phosphatase non-receptor type 1): biochemical pActivity 5.8
- PPARD (peroxisome proliferator activated receptor delta): biochemical pActivity 4.52
- PPARG (peroxisome proliferator activated receptor gamma): biochemical pActivity 4.52
- PPARA (peroxisome proliferator activated receptor alpha): biochemical pActivity 4.52
